Organism: Homo sapiens
Source: Harmonizome
Chemical ligand-receptor interactions curated by experts

SCTR ([125I](Tyr10)secretin)
TRPM3 (dihydro-D-erythrosphingosine)
PTH1R ([Ala1 12 Aib3 Gln10 hArg11 Trp14 Arg19]PTH-(1-28)-NH2 (human))
MCHR1, MCHR2 ([Phe13 Tyr19]MCH)
HTR1A (GR 125 743)
AVPR1A, AVPR1B, AVPR2, OXTR (d[Cha4 Dab8]VP)
CMKLR1 ([3H]resolvin E1)
GABRA1, GABRA2, GABRA3, GABRA4, GABRA5, GABRA6 ([18F]fluoroethylflumazenil)
CXCR2 ([125I]CXCL1)
GPR37, TRPV2 (neuropeptide head activator)
MCHR1 ([3H]MCH (human mouse rat))
TBXA2R ([125I]SAP)
HCRTR1, HCRTR2 ([3H]SB-674042)
FFAR2, FFAR3 (acetic acid; A simple monocarboxylic acid containing two carbons. (Chemical Entities of Biological Interest Ontology, CHEBI_15366))
GIPR ([Pro3]GIP)
ADORA2A ([3H]CGS 21680)
TSHR ([125I]TSH)
MCHR1 ([125I]MCH (human mouse rat))
HTR2B, HTR2C, HTR6, HTR7 ([3H]LSD)
GALR1 (2 3-dihydro-1 4-dithiin-1 1 4 4-tetroxide)
KCNN4 (methyl 4-[4-chloro-3-(trifluoromethyl)phenyl]-6-methyl-3-oxo-1 4 7-tetrahydroisobenzofuran-5-carboxylate)
NPY2R ([125I]PYY)
PPARD, PPARG (L-796449)
SLC46A1 ([3H]N5-methylfolate)
HMGCR (1-[17-(1 5-dimethyl-hexyl)-3-hydroxy-4 4 10 13-tetramethyl-1 2 3 4 5 6 9 10 11 12 13 15 16 17-tetradecahydro-cyclopenta[a]phenanthren-14-yl]-ethanone)
NPBWR1 ([125I][Tyr11]des-Br-NPB-23)
GRPR ([125I][D-Tyr6]bombesin-(6-13)-methyl ester)
NPY1R ([125I][Leu31 Pro34]NPY)
HTR1B ([11C]AZ10419369)
ADGRL1 (LTX(N4C))

Collection: Guide to Pharmacology Chemical Ligands of Receptors
